ABalaapa
Caenorhabditis elegans, WormBase anatomy annotations

embryonic cell

Identifier: WBbt:0006130
Parent terms: is a embryonic cell

Genes expressed here (6):
- ceh-37 (Homeobox domain-containing protein;Homeobox protein ceh-37): WBPaper00046864
- cnd-1 (Neurogenic differentiation factor 1): WBPaper00040986; WBPaper00031983
- egl-18 (Putative transcription factor egl-18): WBPaper00004833
- elt-6 (Transcription factor elt-6): WBPaper00040986; WBPaper00004833
- hcp-3 (Histone H3-like centromeric protein hcp-3): uncertain, WBPaper00005281
- hlh-2 (Helix-loop-helix protein hlh-2): WBPaper00002826

Genes expressed here: WBPaper00040986 (30):
moe-3, myrf-2, lsy-27, lin-13, R144.3, ceh-21, ZK185.1, aptf-4, attf-2, mep-1, mml-1, T22C8.3, hmg-1.2, tbx-11, swsn-7, nhr-2, sma-9, egl-27, sdz-28, nfyb-1, isw-1, eef-1A.1, fkh-4, F16B12.6, B0310.2,
ref-1, die-1, pes-1, tlp-1, ceh-32
